Gene list: CREB5 human tf ARCHS4 coexpression
Species: Homo sapiens
Database: Enrichr library ARCHS4 TFs Coexp
Set type: genes whose expression correlates most with the named gene across public RNA-seq samples
Resource: http://amp.pharm.mssm.edu/archs4

Genes (299):
SPATA20P1 RP11-34P13.15 LYN IGSF6 GLIPR2 CLEC12A MSRB1 RP11-206L10.2 BCL6 MGAM VNN2 SECTM1 RASSF2 NAMPT HLA-C MXD1 NTNG2 RICTOR ADGRE1 S100A8 IFITM2 KDM6B MEGF9 YPEL3 GLT1D1
CTD-3088G3.8 DOK3 TECPR2 SLC12A6 S100A12 ITM2B ARHGAP30 CR1 CD300LB PCNX1 FCN1 SLC15A4 GAB2 PSTPIP1 RAB8B R3HDM4 MOB3A ATG16L2 FMNL1 DDHD1 FCGR3B ANKRD44 TREML3P PELI1 ACAP2
SSH2 AOAH FPR2 CDC42SE1 RP1-229K20.5 PTPRC LILRA5 WSB1 FCGR2C TLR8 APBB1IP CEACAM4 FPR1 DOCK8 ZBP1 C10orf105 NCF1 PROK2 FAM157A CFP NCF4 DDX60L LYST RP11-44F14.1 FFAR2
ITGAX NCF1B FGR MNDA PIK3CD OR52K3P AC093162.5 LLNLF-173C4.2 SELL CXCR2 CEACAM3 RNF149 ADGRE4P CHST15 CLEC7A LCP1 ACSL1 NLRC4 ARHGAP27 TAGAP THEMIS2 GPCPD1 LILRA2 CSF3R HCG27
CASS4 HBB PLEKHG3 RASGRP4 ALOX5 SIGLEC14 CXCR1 CNN3 SLC6A6 GPM6B LILRA1 SIGLEC10 LILRB3 LST1 RESF1 KATNBL1 IL1RAP FRAT2 BAZ2B SMCHD1 ICAM3 CFLAR APOBEC3A SLC45A4 RP11-34P13.16
DENND5A CDA RASSF3 VSIR LILRB2 SMG1P1 MPEG1 INKA2 HRH2 ADAM8 PTAFR ARHGAP26 TLR6 FRAT1 PARP8 EVI2B RP11-814E24.3 LRRC25 PHF21A BTN3A1 HK3 IL6R OGFRL1 CLEC12B CSF2RB
FYB1 KCNJ15 SEMA4D KCNE3 SLC11A1 LPAR2 C19orf38 SIRPB1 MOSPD2 TLR1 CLEC4D CPPED1 ADGRE2 TREM1 FGD3 RGS2 AP5B1 PON2 IL1R2 ALPK1 HCK ZDHHC18 GPSM3 RP4-669L17.8 KMT2C
LILRA6 PHOSPHO1 SLC12A9 UBR2 BST1 SLC25A37 HBA1 CTSS FBXL5 DENND3 SEC14L1 WAS AGO4 MYO1F NHSL2 ARRB2 AC018755.18 PADI4 MAP3K3 RP4-576H24.2 TREML2 RP11-272L13.4 S100A9 MX2 TNFRSF10C
ARHGAP25 SMG1P3 GMIP NLRP12 PIEZO2 CARD8 PLBD1 FCGR3A HCAR2 WIPF1 NADK GOLGA5P1 LIX1 PREX1 CENPUP2 LIPN LITAF GIMAP8 XPO6 APAF1 TRANK1 TXNIP MCTP2 AKAP13 SOS2
ADGRE3 STEAP4 PILRA SDCBP SH3BP2 SIGLEC5 CYP4F3 AQP9 VASP CCR3 DPEP2 SIRPB2 TLR2 HLA-E FCGR1BP SMAP2 NIBAN1 MCL1 SORL1 GPATCH2L DYSF ARAP1 CYB5R4 TMEM71 ENTPD1
RP11-925D8.3 RP11-47G11.2 TUT7 C5AR1 TIGD1 CYTH4 NAIP RP11-120K18.3 TREML4 ADGRE5 IL17RA SPI1 FCGR1A TLR4 NOD2 TMEM154 ADGRG3 ITGB8 PTPRJ JAML P2RY13 MMP25 RNF24 AKNA AC138035.3
PLXNC1 IGF2R ABTB1 NBEAL2 FEM1C OSCAR NFAM1 MSL1 SIGLEC9 DOCK5 TET2 LRRK2 USP15 CLEC4E IRF2 SLCO4C1 NCF2 RIPOR2 CELF2 NCF1C ARHGAP9 MEFV VNN3P FGL2
